histone benzoyllysine debenzoylase activity
Danio rerio, Gene Ontology annotations

Catalysis of the reaction: N(6)-benzoyl-L-lysyl-[protein] + NAD+ + H2O = 2''-O-benzoyl-ADP-D-ribose + nicotinamide + L-lysyl-[protein].

Identifier: GO:0140228
Parent terms: is a histone modifying activity
Aspect: molecular function
Evidence codes: ISS sequence or structural similarity

Genes annotated directly (1):
- sirt2 (sirtuin 2 (silent mating type information regulation 2, homolog) 2 (S. cerevisiae)): enables, ISS
